Organism: Homo sapiens
Source: Enrichr library BioPlex 2017
Set type: proteins that physically interact with the named protein or belong to its complex
Resource: http://bioplex.hms.harvard.edu/

Genes (14):
- DEFA1 (defensin alpha 1)
- KLRG2 (killer cell lectin like receptor G2)
- NFATC1 (nuclear factor of activated T cells 1)
- NFATC4 (nuclear factor of activated T cells 4)
- PABIR1 (PP2A Aalpha (PPP2R1A) and B55A (PPP2R2A) interacting phosphatase regulator 1)
- PDHB (pyruvate dehydrogenase E1 subunit beta)
- PPP3R1 (protein phosphatase 3 regulatory subunit B, alpha)
- RASSF2 (Ras association domain family member 2)
- RCAN1 (regulator of calcineurin 1)
- RCAN2 (regulator of calcineurin 2)
- RCAN3 (regulator of calcineurin 3)
- SIK3 (SIK family kinase 3)
- SMPD3 (sphingomyelin phosphodiesterase 3)
- TMEM200A (transmembrane protein 200A)

Gene list: PPP3CA
